# proteostasis

Organism: Homo sapiens
Source: Harmonizome dataset GeneRIF Biological Term Annotations
Set type: biological term
Association: gene-biological term associations from literature-supported statements describing functions of genes
Measurement: association by literature curation

Genes (14):
DNAJB11 HSPB1 FKBP10 YME1L1 ITPR1 SNCA HSF1 HDAC6 PSEN1 TARDBP UQCC1 CFTR GBA1 TFEB
